# regulation of stem cell division

Organism: Rattus norvegicus
Source: Gene Ontology annotations
Aspect: biological process
Evidence codes: IBA biological aspect of ancestor; IEA electronic annotation; ISO sequence orthology; ISS sequence or structural similarity

Any process that modulates the frequency, rate or extent of stem cell division.

Genes annotated directly (11):
- Cdk2ap2 (cyclin-dependent kinase 2 associated protein 2): involved in, ISO
- Ncoa3 (nuclear receptor coactivator 3): acts upstream of or within, ISO | involved in, ISS; ISO
- Nanog (Nanog homeobox): involved in, ISO
- Evi2b (ecotropic viral integration site 2B): involved in, IBA
- Potec (POTE ankyrin domain family, member C): involved in, IEA
- Esrrb (estrogen-related receptor beta): involved in, ISS; ISO
- Yme1l1 (YME1-like 1 ATPase): involved in, ISS; ISO
- Mllt3 (MLLT3, super elongation complex subunit): involved in, IEA; ISO
- Prdm15 (PR/SET domain 15): involved in, ISO
- Smyd5 (SMYD family member 5): involved in, IEA; ISO
- Sfrp2 (secreted frizzled-related protein 2): involved in, IEA; ISO

Genes annotated directly: acts upstream of or within, ISO (4):
- Mpl (MPL proto-oncogene, thrombopoietin receptor)
- Nap1l2 (nucleosome assembly protein 1-like 2)
- Sox17 (SRY-box transcription factor 17)
- Thoc5 (THO complex subunit 5)

Further genes annotated to more specific terms (3):
Hoxc4 Lbh Mir145

Identifier: GO:2000035
Synonyms: regulation of stem cell renewal
Parent terms: is a regulation of cell division
Regulates: regulates stem cell division
Child terms with annotated genes: regulation of somatic stem cell division (2); regulation of male germ-line stem cell asymmetric division (1)
